Marginal zone reticular cell (MRCs), Undefined
Mus musculus, CellMarker 2.0

Papers: Differentiation and activation of fibroblastic reticular cell. Immunological reviews 2021 (PMID 34046914)
Tissue: Undefined
Condition: normal

Marker genes (2):
- Madcam1 (mucosal vascular addressin cell adhesion molecule 1): experiment (PMID 34046914)
- Tnfsf11 (tumor necrosis factor (ligand) superfamily, member 11): experiment (PMID 34046914)
